Organism: Mus musculus
Source: Mouse Genome Informatics, Mammalian Phenotype annotations of single-gene genotypes

Genes whose perturbation gives this phenotype (8):
- Cdkn2d (cyclin dependent kinase inhibitor 2D): Cdkn2d<tm1Maro>/Cdkn2d<tm1Maro> PMID:12717441
- Ceacam16 (CEA cell adhesion molecule 16): Ceacam16<tm1Wzm>/Ceacam16<tm1Wzm> PMID:22544735
- Clrn2 (clarin 2): Clrn2<mpc169H>/Clrn2<mpc169H> PMID:31448880
- Col11a2 (collagen, type XI, alpha 2): Col11a2<tm1Mne>/Col11a2<tm1Mne> PMID:10581026
- Slc26a4 (solute carrier family 26, member 4): Slc26a4<tm1Egr>/Slc26a4<tm1Egr> PMID:11152663
- Smpx (small muscle protein, X-linked): Smpx<em1Jgao>/Y PMID:34722533; Smpx<em2Jgao>/Y PMID:34722533; Smpx<em1Jgao>/Smpx<em1Jgao> PMID:34722533; 3 more
- Tprn (taperin): Tprn<em1Pghu>/Tprn<em1Pghu> PMID:27693694
- Usp53 (ubiquitin specific peptidase 53): Usp53<mbo>/Usp53<mbo> PMID:26609154

Phenotype: nonsyndromic hearing loss
a form of progressive hearing loss that is not associated with visible abnormalities of the external ear or other signs and symptoms; the vast majority of hereditary hearing loss is nonsyndromic and can be associated with abnormalities of the middle ear and/or inner ear
Identifier: MP:0004749
Parent terms: is a nonsyndromic hearing impairment
